THAP9 (THAP domain containing 9)
Homo sapiens, ChEA3, ARCHS4 co-expression library

Content: the 300 genes whose expression follows the factor's most closely across public RNA-seq samples

Co-expressed genes (300):
MTND3P21, AGPAT5P1, OR9I2P, ARSF, ZNF528, SRSF6, ZNF561, SRP9, ZNF14, MINK1, NUCB1, HELLS, SDF4, SERP1, TLN1, ARRDC3, NR6A1, MORF4L1, MYH9, EIF4E, RAB5C, MGAT4B, PPP1R9B, TLE5, PCDHB13,
SKA1, SRSF3, PPIL3, RAB1B, CAPNS1, GNB1, MOGS, DNAJC5, MRPL42, U2AF2, UPF1, CHMP4B, SZRD1, AKT1, LASP1, GRINA, PRKCSH, WDR1, ATXN7L3, TMEM259, ARF3, CIC, LAMP1, PPP6R1, ARHGDIA,
GNAI2, TAOK2, RAB35, CENPB, SH3BP5L, CAPN1, GDAP1, TRIM59, SLC5A2, RO60, ANXA11, SEC14L3, CHPF2, CXADR, INPPL1, GANAB, SBF1, APH1A, ZBTB7B, BARD1, ISY1-RAB43, BAG4, SUGT1, ZFP42, TTC39B,
CYP4F62P, TFE3, DAND5, BAG6, ZNF286A, ZNF738, HNRNPUL2-BSCL2, PNPLA6, ERGIC1, ACTN1, SNRNP70, PTBP2, HMGB1, ZNF681, HNRNPUL1, TERF1, PLA2G4D, SBNO2, SINHCAF, INF2, TBC1D9B, SUPT6H, DPY19L3, NANOG, ZYX,
ANAPC2, TLK1, RPS6KA4, NAE1, FLII, CBX5, INTS1, MAD2L1, ERF, SLC38A10, GNB2, LRP10, TRAF7, ACTN4, MAPK1IP1L, PPP1R12C, PLXNB2, FAM120A, PCNX3, ANGPT4, ANKRD52, ANP32E, DNM2, MAP7D1, MYO1C,
AASS, TRIM8, NIBAN2, MSN, PIEZO1, SANBR, MMS22L, ZNF891, LMF2, PRRC2A, MARCHF6, SKI, SEC61A1, CORO1B, ZMIZ2, SEPTIN9, P4HB, PKN1, ZDHHC5, ATN1, YKT6, WNK3, FBRS, HNRNPUL2, NELFB,
CDC42BPB, NFE2L1, CANT1, PRPF19, PRKACA, CHD3, GSK3A, NACC1, ZNF829, GRK2, RPGRIP1L, HDGF, SET, LSM12, ZNF713, ZNF626, HDAC2, PIP5K1C, RRBP1, ABHD17A, PLEKHM2, ZNF865, MCPH1, NCOR2, SCAF1,
TRIM25, AEBP2, ACADVL, TGOLN2, CLCN7, PAFAH1B2, TAGLN2, ZNF644, STMN1, MEIOC, TBL1XR1, TNFRSF1A, ZNF100, LENG8, MXD4, OGFR, MAPKAPK2, MYO9B, TRIML2, N4BP2, ZC3H7B, ZNF675, OAZ1, PTPA, ZFAND6,
FLNA, TMED9, ATP1A1, ZNF566, SART1, VSIG10, ATP6V0C, XPNPEP3, CCDC138, RXRA, HNRNPH1, G2E3, TPD52L2, UBE2V2, RANBP17, UBTF, MSH2, BTBD2, IRAK1, NOP9, BLTP2, SOX4, FTLP4, MARK2, SOX11,
ANXA6, PBX2, PFKL, SPAG16, CLPTM1, ETNK1, ARFGAP1, CLSTN1, CSK, EHBP1L1, EML3, STAT6, ENAH, FAM168B, ZDHHC8, PACSIN2, FAM117B, ZNF674, CALM3, MTCO2P21, GIPC1, ADAM15, CHRM5, NDST1, BTF3L4,
GPR82, BCL9L, KIF18A, ARAP1, SUN2, PSMC6, ELF4, ZNF826P, PGAP6, PXN, PACS1, ZNF850, MTPAP, SUMO1, ARHGEF2, LRRC59, PRR12, GJC1, L1TD1, RSPRY1, CAPN2, USP44, CSNK1G2, PKM, CFL1,
ZNF90, CLUH, SUMO2, SSBP2, TMEM68, HNRNPL, MPHOSPH9, MAP3K15, MTPN, KLHL7, PPP1R18, ABHD1, TCF23, ZGRF1, PITPNM1, MLLT1, ARHGEF18, FURIN, MAFK, GLYR1, CSTF1, SALL4, MTF2, SKIL, ZNF814
